methionine adenosyltransferase complex
Macaca mulatta, Gene Ontology annotations

A multimeric enzyme complex composed of variable numbers of catalytic alpha subunits, and noncatalytic beta subunits. The beta subunits are believed to have a regulatory function. The enzyme complex catalyzes the synthesis of S-adenosylmethionine (AdoMet), which is the major methyl group donor, participating in the methylation of proteins, DNA, RNA, phospholipids, and other small molecules.

Identifier: GO:0048269
Synonyms: MAT complex
Parent terms: is a intracellular protein-containing complex; is a transferase complex
Aspect: cellular component
Evidence codes: IEA electronic annotation

Genes annotated directly (3):
- MAT1A (methionine adenosyltransferase 1A): part of, IEA
- MAT2A (methionine adenosyltransferase 2A): part of, IEA
- MAT2B (methionine adenosyltransferase 2B): part of, IEA
